glandular epithelial cell development
Rattus norvegicus, Gene Ontology annotations

The process whose specific outcome is the progression of a glandular epithelial cell over time, from its formation to the mature structure. A glandular epithelial cell is a columnar/cuboidal epithelial cell is a cell found in a two dimensional sheet with a free surface exposed to the lumen of a gland.

Identifier: GO:0002068
Parent terms: is a columnar/cuboidal epithelial cell development; part of glandular epithelial cell differentiation
Child terms with annotated genes: glandular epithelial cell maturation (1)
Aspect: biological process
Evidence codes: IEA electronic annotation; ISO sequence orthology

Genes annotated directly (3):
- Rara (retinoic acid receptor, alpha): acts upstream of or within, ISO | involved in, IEA
- Rarg (retinoic acid receptor, gamma): acts upstream of or within, ISO | involved in, IEA
- Rarb (retinoic acid receptor, beta): acts upstream of or within, ISO | involved in, IEA

Further genes annotated to more specific terms (1):
- Gpat4 (glycerol-3-phosphate acyltransferase 4)
